GO term: retinoic acid-responsive element binding
Species: Mus musculus
Database: Gene Ontology annotations
Description: Binding to a retinoic acid-responsive element, a variable direct repeat of the sequence PuGGTCA spaced by five nucleotides (DR5) found in the promoters of retinoic acid-responsive genes, to which retinoic acid receptors bind.
Identifier: GO:0044323
Synonyms: RARE binding
Parent terms: is a RNA polymerase II cis-regulatory region sequence-specific DNA binding
Aspect: molecular function
Evidence codes: IBA biological aspect of ancestor; IDA direct assay; IEA electronic annotation; ISO sequence orthology; ISS sequence or structural similarity; NAS non-traceable author statement

Genes annotated directly (7):
- Rara (retinoic acid receptor, alpha): enables, IEA; ISO
- Nr2f1 (nuclear receptor subfamily 2, group F, member 1): enables, ISO
- Rxrb (retinoid X receptor beta): enables, IBA
- Rxrg (retinoid X receptor gamma): enables, IBA
- Zfp536 (zinc finger protein 536): enables, IDA PMID:19398580
- Rxra (retinoid X receptor alpha): enables, IBA; IEA; ISO
- Myt1l (myelin transcription factor 1-like): enables, ISO; IEA

Complexes and other annotated entities (9):
- RARalpha-NCOA1 activated retinoic acid receptor complex: enables, NAS PMID:19917671
- RARalpha-NCOA2 activated retinoic acid receptor complex: enables, NAS PMID:19917671
- RXRalpha-LXRbeta nuclear hormone receptor complex: enables, ISS
- RXRalpha-NCOA1 activated retinoic acid receptor complex: enables, NAS PMID:19917671
- RXRalpha-NCOA2 activated retinoic acid receptor complex: enables, NAS PMID:19917671
- RXRalpha-RARalpha-NCOA2 retinoic acid receptor complex: enables, NAS PMID:9430642
- RXRalpha-TRalpha nuclear hormone receptor complex: enables, IDA PMID:8910441
- RXRbeta-LXRalpha nuclear hormone receptor complex: enables, ISS
- RXRbeta-LXRbeta nuclear hormone receptor complex: enables, ISS
